# calcium activated phosphatidylserine scrambling

Organism: Rattus norvegicus
Source: Gene Ontology annotations
Aspect: biological process
Evidence codes: IBA biological aspect of ancestor; ISO sequence orthology

The movement of a population of phosphatidylserine molecules from one leaflet of the plasma membrane bilayer to the opposite leaflet as a result of a calcium stimulus.

Genes annotated directly (5):
- Ano4 (anoctamin 4): acts upstream of or within, ISO
- Ano6 (anoctamin 6): acts upstream of or within, ISO | involved in, IBA
- Ano7 (anoctamin 7): acts upstream of or within, ISO
- Ano9 (anoctamin 9): acts upstream of or within, ISO | involved in, IBA
- Plscr4 (phospholipid scramblase 4): involved in, ISO

Identifier: GO:0061589
Parent terms: is a calcium activated phospholipid scrambling
